Organism: Homo sapiens
Source: Alliance of Genome Resources disease annotations
Evidence codes: IAGP association of genotype and phenotype

Associated genes (1):
- SUFU (SUFU negative regulator of hedgehog signaling): implicated, IAGP

Disease: Joubert syndrome 32
A Joubert syndrome that has material basis in homozygous mutation in the SUFU gene on chromosome 10q24.
Identifier: DOID:0080278
Synonyms: JBTS32
Parent terms: is a Joubert syndrome
